Transport of Mature mRNAs Derived from Intronless Transcripts
Homo sapiens, Harmonizome dataset Reactome Pathways

Link: http://www.reactome.org/PathwayBrowser/#/R-HSA-159234
Set type: pathway
Association: protein-pathway associations from curated pathways
Measurement: association by literature curation

Genes (36):
- AAAS (aladin WD repeat nucleoporin)
- ALYREF (Aly/REF export factor)
- CPSF1 (cleavage and polyadenylation specific factor 1)
- CPSF2 (cleavage and polyadenylation specific factor 2)
- CPSF3 (cleavage and polyadenylation specific factor 3)
- EIF4E (eukaryotic translation initiation factor 4E)
- NCBP1 (nuclear cap binding protein subunit 1)
- NCBP2 (nuclear cap binding protein subunit 2)
- NUP107 (nucleoporin 107)
- NUP133 (nucleoporin 133)
- NUP153 (nucleoporin 153)
- NUP155 (nucleoporin 155)
- NUP160 (nucleoporin 160)
- NUP188 (nucleoporin 188)
- NUP205 (nucleoporin 205)
- NUP210 (nucleoporin 210)
- NUP214 (nucleoporin 214)
- NUP35 (nucleoporin 35)
- NUP37 (nucleoporin 37)
- NUP42 (nucleoporin 42)
- NUP43 (nucleoporin 43)
- NUP50 (nucleoporin 50)
- NUP54 (nucleoporin 54)
- NUP58 (nucleoporin 58)
- NUP62 (nucleoporin 62)
- NUP85 (nucleoporin 85)
- NUP88 (nucleoporin 88)
- NUP93 (nucleoporin 93)
- NUP98 (nucleoporin 98 and 96 precursor)
- NXF1 (nuclear RNA export factor 1)
- POM121 (POM121 transmembrane nucleoporin)
- RAE1 (ribonucleic acid export 1)
- RANBP2 (RAN binding protein 2)
- SEH1L (SEH1 like nucleoporin)
- SLBP (stem-loop histone mRNA binding protein)
- TPR (translocated promoter region, nuclear basket protein)
